exonuclease
Homo sapiens, Harmonizome dataset GeneRIF Biological Term Annotations

Set type: biological term
Association: gene-biological term associations from literature-supported statements describing functions of genes
Measurement: association by literature curation

Genes (35):
AICDA, APEX1, APEX2, APLF, BLM, CPSF3, DCLRE1B, DCLRE1C, EGR1, ERI1, ERI2, EXO1, EXOG, FAN1, FEN1, MIR122, MRE11, MYC, NME1, NQO1, PARP1, POLE, POLG, POLL, RAD50,
REXO1, RP2, TP53, TREX1, USB1, WRN, XRCC5, XRCC6, XRN1, XRN2
